Organism: Homo sapiens
Source: Enrichr library Cancer Cell Line Encyclopedia
Set type: genes highly expressed in a cancer cell line relative to other lines
Resource: https://portals.broadinstitute.org/ccle/home

Genes (64):
- OLFML2B (olfactomedin like 2B)
- IRX1 (iroquois homeobox 1)
- RGMA (repulsive guidance molecule BMP co-receptor a)
- EN1 (engrailed homeobox 1)
- KRT6B (keratin 6B)
- ECM2 (extracellular matrix protein 2)
- LOC100144603
- C1RL-AS1 (C1RL antisense RNA 1)
- C1S (complement C1s)
- SNED1 (sushi, nidogen and EGF like domains 1)
- KMT2E-AS1 (KMT2E antisense RNA 1)
- PID1 (phosphotyrosine interaction domain containing 1)
- SLC14A1 (solute carrier family 14 member 1 (Kidd blood group))
- PPP4R4 (protein phosphatase 4 regulatory subunit 4)
- MYLK-AS1 (MYLK antisense RNA 1)
- ISLR (immunoglobulin superfamily containing leucine rich repeat)
- MAP3K6 (mitogen-activated protein kinase kinase kinase 6)
- LMF2 (lipase maturation factor 2)
- CYP39A1 (cytochrome P450 family 39 subfamily A member 1)
- FBXO2 (F-box protein 2)
- LOC100129845
- BGN (biglycan)
- KCNB1 (potassium voltage-gated channel subfamily B member 1)
- QRFPR (pyroglutamylated RFamide peptide receptor)
- TNIP3 (TNFAIP3 interacting protein 3)
- SYCE2 (synaptonemal complex central element protein 2)
- CYP27C1 (cytochrome P450 family 27 subfamily C member 1)
- MGP (matrix Gla protein)
- GDF5 (growth differentiation factor 5)
- FOXRED2 (FAD dependent oxidoreductase domain containing 2)
- NKX2-5 (NK2 homeobox 5)
- LOC100506895
- ACTG2 (actin gamma 2, smooth muscle)
- KRT75 (keratin 75)
- RASD2 (RASD family member 2)
- LRAT (lecithin retinol acyltransferase)
- FLRT1 (fibronectin leucine rich transmembrane protein 1)
- LOC100506713
- GPR137 (G protein-coupled receptor 137)
- ACTR3B (actin related protein 3B)
- ATP2B2 (ATPase plasma membrane Ca2+ transporting 2)
- PTGFR (prostaglandin F receptor)
- LOC100506115
- LOC81691
- ZCWPW1 (zinc finger CW-type and PWWP domain containing 1)
- COPS8 (COP9 signalosome subunit 8)
- CDPF1 (cysteine rich DPF motif domain containing 1)
- BRINP2 (BMP/retinoic acid inducible neural specific 2)
- SOX9-AS1 (SOX9 antisense RNA 1)
- SHISAL1 (shisa like 1)
- ADAM12 (ADAM metallopeptidase domain 12)
- LOC283547
- ABCA4 (ATP binding cassette subfamily A member 4)
- MUS81 (MUS81 structure-specific endonuclease subunit)
- MIR497HG (mir-497-195 cluster host gene)
- ITPK1-AS1 (ITPK1 antisense RNA 1)
- CNOT4 (CCR4-NOT transcription complex subunit 4)
- LOC100507642
- ATP6V0D2 (ATPase H+ transporting V0 subunit d2)
- TNFAIP6 (TNF alpha induced protein 6)
- CCN4 (cellular communication network factor 4)
- KRT14 (keratin 14)
- PAX7 (paired box 7)
- DNAJC4 (DnaJ heat shock protein family (Hsp40) member C4)

Gene list: HCC1395 BREAST
